# mitochondrial crista

Organism: Homo sapiens
Source: Gene Ontology annotations
Aspect: cellular component
Evidence codes: IBA biological aspect of ancestor; IDA direct assay; IEA electronic annotation; IMP mutant phenotype

Any of the inward folds of the mitochondrial inner membrane. Their number, extent, and shape differ in mitochondria from different tissues and organisms. They appear to be devices for increasing the surface area of the mitochondrial inner membrane, where the enzymes of electron transport and oxidative phosphorylation are found. Their shape can vary with the respiratory state of the mitochondria.

Genes annotated directly (8):
- ATPSCKMT (ATP synthase c subunit lysine N-methyltransferase): located in, IDA PMID:29444090
- CIBAR1 (CBY1 interacting BAR domain containing 1): located in, IMP PMID:30404948
- COX6B2 (cytochrome c oxidase subunit 6B2): is active in, IBA | located in, IDA PMID:12874793
- LYN (LYN proto-oncogene, Src family tyrosine kinase): located in, IEA
- OPA1 (OPA1 mitochondrial dynamin like GTPase): located in, IDA PMID:12504110
- PTPN1 (protein tyrosine phosphatase non-receptor type 1): part of, IEA
- SLC8B1 (solute carrier family 8 member B1): located in, IDA PMID:20018762; IEA
- TMEM70 (transmembrane protein 70): located in, IDA PMID:33359711

Identifier: GO:0030061
Synonyms: mitochondrial cristae
Parent terms: is a cellular anatomical structure; part of mitochondrial inner membrane
